Streptomyces galilaeus: curated Gene Ontology annotations
Source: UniProt-GOA
Evidence codes: IDA direct assay

antibiotic biosynthetic process (biological process, GO:0017000)
- acma (Aklanonic acid methyl ester cyclase AcmA): involved in, IDA PMID:16414075

daunorubicin biosynthetic process (biological process, GO:1901771)
- acma: involved in, IDA PMID:16414075

doxorubicin metabolic process (biological process, GO:0044598)
- acma: involved in, IDA PMID:16414075

intramolecular lyase activity (molecular function, GO:0016872)
- acma: enables, IDA PMID:16414075
